Organism: Rattus norvegicus
Source: miEAA, GO Annotations indirect mature

microRNAs (1):
rno-miR-93-5p

microRNA set: fasciculation of sensory neuron axon (GO:0097155)
